# mRNA metabolic process

Organism: Schizosaccharomyces pombe
Source: Gene Ontology annotations
Aspect: biological process
Further genes annotated only to more specific terms: 302
Evidence codes: ISO sequence orthology

The chemical reactions and pathways involving mRNA, messenger RNA, which is responsible for carrying the coded genetic 'message', transcribed from DNA, to sites of protein assembly at the ribosomes.

Genes annotated directly (1):
- ath1 (ataxin-2-like protein): involved in, ISO

Identifier: GO:0016071
Synonyms: mRNA metabolism
Parent terms: is a RNA metabolic process
Child terms with annotated genes: mRNA processing (199); mRNA catabolic process (106); histone mRNA metabolic process (1); mRNA transcription (1); mRNA modification (6); mRNA methylguanosine-cap decapping (11)
